# OVOL1 (ovo like transcriptional repressor 1)

Organism: Homo sapiens
Source: ChEA3 tissue library, hematopoietic
Content: genes co-expressed with the factor in samples of this tissue

Co-expressed genes (300):
IL1A, IGKV2OR22-3, IGKV3D-20, IGKV2D-40, ITGB4, NLRP3P1, IGKV1D-17, IGKV1OR2-108, IGKV1D-37, KRT6A, IGKV2-40, IGKV1D-43, KRT17, KRT5, IGKV1-27, IGKV1D-8, IGHV3-35, IGKV2-26, IGKV3-7, IGKV3D-15, IGHV1OR15-2, KRT7, IGKV2OR2-2, IGKV2D-18, GRB7,
IGKV3D-11, IGKV2OR2-8, IGHV1OR15-9, IGHV3-16, IGKV2OR22-4, IGHV3OR16-16, IGKV1-6, IGKV1D-33, IGHV3-47, IGKV1OR22-1, IGHV3OR16-15, IGKV2D-29, KRT6B, IGKV6-21, IGHV1OR16-1, TFAP2A, IGHV3OR15-7, IGKV1D-13, IGHV3OR16-8, IGHV3-11, IGKV1-12, IGKV1OR2-1, IGKV1-9, AMPD1, IGKV1OR2-6,
KRT14, IGHV3-75, MYL2, IGKV1D-16, GPRC5D, IGKV2D-26, CH17-60O17.7, IGHV3-53, IGKV1OR9-1, ADGRF4, IGHV3-6, IGHV1-67, IGHV1-69, SAA2-SAA4, IGKV1D-42, IGLV2-33, IGHV3-62, IGHV4-59, IGKV3-31, AC233755.1, IGKV2-18, LCE3D, IGHV3-43, AC233755.2, IGHV3-7,
IGLV5-48, IGKV2OR2-1, IGKV2-30, RP11-294C11.2, IGHV3OR16-9, CH17-212P11.4, IGLC4, AC096579.13, IGHV3-38, AC009286.1, IGKV1-5, CH17-212P11.8, IGHV1-2, IGKV1D-32, IGHV3-25, IGHV4-61, IGLV2-8, IGHV3-63, IGHV6-1, IGHV3-42, IGHV3-74, IGLV6-57, IGKV1OR2-11, IGKV1OR2-9, LAMB3,
PKP1, IGHV1-46, IGLC6, IGHV3-60, AC136616.2, RAB25, IGKV6D-21, IGKV1-17, IGKV1-16, IGKV1OR2-3, LAMC2, IGKV4-1, IGHV3-72, SDC1, IGLV1-50, S100A2, IGHGP, NXPE4, IGLV2-34, IGLV1-44, IGHV3-52, IGKV7-3, AC141272.1, IGLV5-45, SFN,
IGHV3-20, IGKV1-35, IGLV2-28, ITGB6, IGLVI-56, IGLV3-32, IGLV2-18, IGHV2-26, IGLV2-23, IGLV1-62, IGKV2D-28, IGHV3-15, SAA1, IGHV1-18, COL17A1, RP11-295P22.2, RP11-812E19.9, IGHV7-34-1, IGKV3-15, TRIM29, IGHV3OR16-7, KRT19, S100A14, IGLV4-69, IGHG2,
IGHV3-49, IGLV3-10, CTD-2007N20.1, IGLCOR22-1, IGHG3, DERL3, IGHV3OR16-12, IGKV1OR2-118, IGHV3OR16-10, IGHV4-39, IGKV1OR-2, IGHV7-27, TNS4, IGKV1D-27, SERPINB5, IGKV2-4, IGHV1-24, IGHV3-23, IGLV3-16, KB-288A10.19, IGKV2-10, IGLV4-3, IGKV1-37, IGHV3OR16-13, IGLV3-22,
IGLV1-40, IGHV5-51, C1orf116, GJB3, IGKV1-39, IGHV2-70, IGLV3-21, IGKV2-14, IGHV3-33, IGLV1-51, EGFR, IGHG1, PTHLH, FAT2, SLC8A2, CLDN1, IGHV1-68, IGHV1OR15-6, IGHV3-13, RP11-812E19.14, IGHV1OR15-4, RP11-361C13.1, IGHV3-30, TNFRSF17, IGKV2-29,
IGHV3-36, IGHV4-34, PARM1, IGLV10-54, AC103563.2, IGHV7-56, IGKV3OR2-268, IGKC, IGLV3-12, IGKV2D-30, IGKV1D-35, IGLV1-41, IGKV3-11, CH17-224D4.1, CH17-212P11.5, IGKV3-20, IGLV3-1, IGLV5-37, SERPINB3, CKMT1A, CBLC, RSPO4, IGHV3-48, LAMA3, IGLV1-36,
IGHV3-73, IGHV2-5, IGKV1-33, OR4C6, CKMT1B, DSP, PERP, CCDC110, IGHVII-31-1, IGLV2-5, IGKV1-8, IGKV2-38, IGKV1OR10-1, IGKV1OR22-5, CH17-262H11.1, SPRR1B, IGLVI-63, IGHV3-41, NIPAL4, IGLV3-6, S100A7, IGKV1-32, IGHV4-28, IGHG4, IGLV4-60,
IGLV1-47, IGLV7-35, IGLC7, IGKV2-24, IGLV7-43, FGFBP1, IGLV3-19, AC234582.1, IGHV1-17, IGKV6D-41, EPHA2, IGLV9-49, TACSTD2, IGHV4-4, IGHV1OR15-1, RP11-294C11.4, IGHA2, SEPTIN10, PLCH2, IGHV3-21, IGHV3-66, IGKV5-2, GBA3, ESRP1, IGKV2D-10,
IGLV3-25, AC136616.3, IGLV3-27, IGLV3-29, LYPD6B, IGHV3-76, IGHV3-71, IGLV2-11, KLF5, PERM1, IGLV7-46, IGLV8OR8-1, CDS1, IGKV1D-39, IGKV3D-7, IGLL5, IGLC2, ERRFI1, SEMA3F, SPCS2P4, IGLVI-70, IGHV2OR16-5, RP11-1166P10.8, AC121251.1, KRT6C
